# familial partial lipodystrophy type 4

Organism: Homo sapiens
Source: Rat Genome Database disease ontology annotations
Evidence codes: IAGP association of genotype and phenotype

A familial partial lipodystrophy characterized by autosomal dominant inheritance of loss of subcutaneous adipose tissue primarily from the lower limbs, insulin-resistant diabetes mellitus, hypertriglyceridemia, and hypertension that has material basis in mutation in the PLIN1 gene on chromosome 15q26.

Genes annotated directly (1):
- PLIN1 (perilipin 1): IAGP from ClinVar; IAGP from OMIM; IAGP from ClinVar PMID:18414213; 2 more

Identifier: DOID:0070205
Synonyms: familial partial lipodystrophy associated with PLIN1 mutations; FPLD4; PLIN1-RELATED CONDITION; PLIN1-related familial partial lipodystrophy; PLIN1-related FPLD
Parent terms: is a familial partial lipodystrophy; is a autosomal dominant disease
